ALX3 (ALX homeobox 3)
Homo sapiens, ChEA3 tissue library, innate immunity

Content: genes co-expressed with the factor in samples of this tissue

Co-expressed genes (300):
UBE3C, ZDHHC5, ADIPOR2, PRDM4, SMCR8, SLC6A6, FMC1-LUC7L2, RAPGEF1, CERS2, KHNYN, PLEKHB2, SLC71A2, SIRPA, FLII, TRAPPC10, DLST, BAHD1, TGOLN2, GANAB, POGK, CHUK, ARFGEF2, PDCD6IP, ARF3, ATP6AP1,
UBN1, PARP4, FAM120A, ZNF137P, ATP1A1, DNM2, FLNA, RNPEP, ATP2A2, FBXL14, USP19, UPF1, ISY1-RAB43, IGF2R, DDI2, SLC25A30, TMEM164, NUP98, NSF, WASHC5, TMEM127, PI4KA, HMGXB3, HIC2, CD46,
INPPL1, MAPK1, INO80, ESYT1, TMEM63A, TEX261, CHST11, SMG8, RASSF3, PPP2R5A, SNX1, ATXN1L, TSSK5P, WWP2, DIAPH1, GGA3, PRPF8, MOGS, ILRUN, M6PR, TMBIM1, ARAP1, CNOT1, NMT1, ZBTB47,
GNS, FOXO4, MTPN, ERGIC1, SUN2, MTRR, PPP1R3D, ACER2, BAG6, LCP1, ABCC3, ITGAX, PPFIA1, PIK3AP1, ABCB10, FKBP15, WDR37, EFCAB14, ZBTB40, PGD, AC000078.5, HTT, MTOR, PATL1, TRAF7,
EPAS1, SLC31A1, OSBPL11, CHTF8, RP11-177C12.1, ADIPOR1, EIF4H, RP11-453E17.3, SNX12, CLPTM1L, TXNRD1, LEPROT, ST3GAL1, LIMK1, SLAIN2, SEC23IP, MYH9, ZZEF1, PTPRJ, ABR, CPSF7, UBQLN1, NCKAP1L, NATD1, TGFBRAP1,
CTD-2331H12.5, SDCBP, CYP27A1, STAT6, MFN2, WDTC1, GCN1, G6PD, LPCAT3, TTLL4, PRPS1P2, MCMBP, TMEM38B, OGDH, KRT18P34, ATP11A, WDR81, TBC1D2B, GALNS, RP11-343C2.11, TAF5L, CTAGE7P, DSTNP1, NCOA4, TBC1D2,
NUP153, ASXL2, ESRRA, CAST, ZBTB9, IQGAP1, EFR3A, MAPK14, ANKHD1-EIF4EBP3, TFRC, PDPK1, PIEZO1, ZNF646, ACTN4, CTDSP2, OPN3, WDR1, ATP11B, COPA, CHD1L, MAN2A2, KCTD5, GID4, IGLV5-52, SEC23B,
POLG, SOAT1, LARP4B, ZBTB34, VN1R83P, ATMIN, RP11-438J1.1, SLC9A1, SLC30A5, WASF2, USP32, ICMT, CAMTA2, TRIP12, LASP1, ARHGEF18, CPT1A, PGAP6, ZNF317, TEKTIP1, SMARCD2, SMG5, PIGCP1, LINC02693, ACSS2,
TATDN2P2, CPM, LRRC59, F11R, CLPTM1, AVPI1, PACSIN2, RAF1, STS, PLXND1, VPS37C, MIEF1, MADD, EIF4G1, WBP1LP2, RNF13, NPC1, MAP3K5, ZBTB22, SLC29A1, GUCD1, ARRB1, AC011290.5, XRN2, RANBP10,
LRP10, SNTB1, RHOQ, MR1, GPD2, CTNS, HAUS6P3, ANXA11, RPS6KA1, TFCP2L1, PTBP1, IPO13, KLF13, SUFU, OSGIN2, COLGALT1, NOP9, ABHD2, TLN1, AP4E1, ZCCHC2, PRKCD, SLC25A13, ADCY7, PDE8A,
AP2A1, NCF2, COPB1, CS, ADCY3, ZDHHC7, VPS11, SUSD6, LRRC63, CSTB, VAT1, CARD14, SNX33, NCEH1, BCL2L2, SMARCD1, ZFYVE16, NUS1, NRROS, ELF1, ATXN7L3, TGFBR2, PLPP3, DAPK1, CES1,
MCM3AP, ZBTB7B, ELF4, DOP1B, NT5DC4, PDPR, ITPR1, NUP205, DPP9, RAD23B, HNRNPA1P59, RP11-690I21.1, AHNAK, MITF, LOC102723475, RXRB, THAP12, PLD1, NDST1, GGT8P, C15orf62, SLC38A12, ATP6V1B2, TRAPPC8, KDM5C
